Organism: Homo sapiens
Source: Harmonizome dataset DisGeNET Gene-Disease Associations
Set type: disease
Association: gene-disease associations curated from genetic association studies
Measurement: genetic association by data aggregation from genome-wide association and other genetic association studies

Genes (10):
CPA1, PLG, SERPINE1, MTHFR, F5, ATXN3, SERPINC1, APOE, THBD, F2

Gene set: Methylenetetrahydrofolate Reductase Gene Mutation
Link: https://www.disgenet.org/browser/0/1/0/C3805092
